BL1998 (DDB1)
Homo sapiens, Harmonizome dataset NURSA Protein Complexes

Set type: protein complex
Association: protein-protein complex associations by identification of protein in complex recovered using IP-MS
Measurement: protein complex by immuno-precipitation followed by mass spectrometry

Genes (80):
HSPA1B, LMNA, ARHGAP18, RANGAP1, LTK, QKI, PCBP1, MAD1L1, EEF1A1, EFTUD2, MTA2, NDRG1, DDX17, HSPA8, HDAC1, FBXO11, TTK, CSE1L, EEF1D, DNM1L, IPO5, HCFC1, NUP93, MATR3, NELFB,
DDX5, GTF2I, HSPA5, PTBP1, NUP43, LZTR1, NCAPG, TSEN34, EIF4A3, PARP1, PIAS2, PFKP, AFAP1, WIZ, TRIP13, POU2F1, CCAR2, ELAVL1, RPA1, ARFGAP2, TTF2, HSP90AB1, CTNND1, CCT5, SMC2,
EIF4A1, HSP90AA1, EIF4G2, ARHGEF2, RAF1, NONO, PDLIM5, AGAP1, KHSRP, HSPB1, AGAP3, TUBA1B, PUF60, TARDBP, JUP, SRI, HNRNPU, RUVBL2, SNX8, NSD3, TUBB, PRPF4, HNRNPM, STAT3, TUBA3E,
PFKM, IPO9, KPNA3, RAB12, RCOR1
